Set: dido1
Species: Homo sapiens
Database: Harmonizome dataset GeneRIF Biological Term Annotations
Description: death inducer-obliterator 1. Apoptosis, a major form of cell death, is an efficient mechanism for eliminating unwanted cells and is of central importance for development and homeostasis in metazoan animals. In mice, the death inducer-obliterator-1 gene is upregulated by apoptotic signals and encodes a cytoplasmic protein that translocates to the nucleus upon apoptotic signal activation. When overexpressed, the mouse protein induced apoptosis in cell lines growing in vitro. This gene is similar to the mouse gene and therefore is thought to be involved in apoptosis. Alternatively spliced transcripts have been found for this gene, encoding multiple isoforms. [provided by RefSeq, Jul 2008] (NCBI Entrez Gene Database, 11083)
Set type: biological term
Association: gene-biological term associations from literature-supported statements describing functions of genes
Measurement: association by literature curation

Genes (4):
- CSE1L (chromosome segregation 1 like)
- DIDO1 (death inducer-obliterator 1)
- ITGAV (integrin subunit alpha V)
- RBM39 (RNA binding motif protein 39)
